# TOV-21G

Organism: Homo sapiens
Source: Enrichr library DepMap WG CRISPR Screens Broad CellLines 2019
Set type: genes whose CRISPR knockout reduces the fitness of a cancer cell line
Resource: https://depmap.org/

Genes (412):
ABT1, ACACA, ACAD9, ACD, ACR, ACTR3, ADNP, AKR1C1, ALG12, ALG5, ALG6, ALG8, ALG9, ANKRD11, ANXA7, APC, ARHGEF5, ARHGEF7, ASF1B, ASS1, ATP5F1A, ATP5MG, ATP5PB, ATP5PF, ATPAF2,
ATXN7L3, BAZ1B, BECN1, BET1, BPNT1, BRD2, BRPF1, BTBD3, BTF3, C16orf86, C17orf58, C19orf25, C8orf33, CARD11, CARS2, CASC3, CCDC106, CCNL2, CCP110, CD2BP2, CENPF, CENPP, CEP152, CIP2A, COA3,
COA5, COA6, COG6, COIL, COQ7, COX10, COX11, COX18, COX4I1, COX6A1, COX6B1, COXFA4, CPAMD8, CPT1B, CRAMP1, CSDE1, CTBP2, CTDNEP1, CTU1, CUL7, CYFIP1, DARS2, DDX19B, DDX28, DDX39B,
DERL2, DHX30, DHX38, DLD, DLG5, DLST, DLX5, DNMT1, DOLPP1, DPM1, DPM3, DPPA5, DROSHA, ECSIT, ECT2L, EED, EEF1E1, EGLN1, EGLN2, ELMO2, ELOVL1, ELP4, EP300, ESCO2, ESRRA,
EXT2, EXTL1, FABP5, FAM219A, FDX1, FMO1, FOSL2, FOXM1, FPGS, FSAF1, GATB, GATC, GCSH, GFPT1, GGT1, GNPNAT1, GOLGA6L10, GON4L, GPAA1, GPR179, GTF3C3, GTPBP10, H1-4, HCRTR1, HIGD2A,
HNF1B, HOXA3, HS6ST1, IBA57, IDH1, IFNA13, IGSF3, ILK, INTS12, IPO5, IRX3, ITGAV, ITGB5, KCTD10, KCTD21, KIF2C, KLF7, KLHDC8A, KMT2A, KMT5A, KNTC1, KRAS, KRTAP5-9, KRTAP9-2, LAMTOR1,
LCE1E, LIAS, LIMS1, LIN37, LIPT1, LRRC15, LTB4R2, LTBP3, LYRM2, LYRM7, MAD2L1BP, MAEA, MALSU1, MAN1A2, MAP3K7, MAPKAP1, MARK2, MBTD1, MCRS1, MDH2, MDM2, MDM4, ME2, MED27, MEN1,
METTL15, MGA, MGAT1, MICOS13, MIMS1, MOK, MPC2, MPDU1, MRM2, MRM3, MRPL1, MRPL23, MRPL24, MRPL37, MRPL44, MRPL46, MRPL47, MRPL48, MRPL51, MRPL58, MRPS2, MRPS28, MRPS30, MTERF3, MTG1,
MTIF2, MTRF1L, MTRFR, MTRNR2L1, MYH10, MYL6, MYO10, MZF1, NDUFA10, NDUFA13, NDUFA5, NDUFA9, NDUFAF1, NDUFAF4, NDUFAF5, NDUFAF6, NDUFAF7, NDUFB2, NDUFB3, NDUFB5, NDUFB7, NDUFB9, NDUFC2, NDUFS1, NDUFS8,
NDUFV1, NDUFV2, NEMF, NEUROG3, NFU1, NME6, NSUN4, NUBPL, NUFIP1, ODR4, OGDH, OGFOD1, OPA1, OR2A1, OR4N2, OSBP, OSGEPL1, OST4, OXSM, P3H1, PAK2, PARD3, PARD6B, PARN, PARVA,
PCM1, PCNT, PCNX3, PDCL, PDE12, PDHB, PDK2, PDSS2, PFDN4, PGAP2, PGCKA1, PGM3, PGPEP1, PHACTR4, PIGB, PIGH, PIGL, PIGM, PIGO, PIGP, PIGS, PIGU, PIGV, PIGW, PIGX,
PIGY, PKN2, PMM2, POLG, PPIAL4D, PPM1D, PPM1G, PPTC7, PRAMEF17, PRAMEF5, PRKAR1A, PRODH2, PRPF39, PSAT1, PSME2, PTCD1, PXN, PYURF, RAB7A, RAC3, RAD1, RBFA, RBM33, RBM34, RELA,
REXO2, RFC1, RFFL, RHEB, RHOA, RHPN1, RIC8A, RMND1, RNASEH2A, RNF103, RNF31, RPL22L1, RPUSD3, RRAGC, RREB1, SAMD4B, SCO1, SCO2, SDHAF1, SEPHS1, SETD5, SGPP1, SIAH1, SLAMF9, SLBP,
SLC25A1, SLC25A19, SLC25A28, SLC27A5, SLC38A2, SLC39A10, SLC9D1, SLMAP, SMUG1, SNAP29, SOX10, SOX9, SPDYE1, SPTSSA, SSB, STN1, STT3B, STXBP1, SUCLG1, TAF13, TAF4, TBP, TEAD1, TFAP2A, TIMMDC1,
TM2D2, TM2D3, TMEM242, TMEM69, TMEM70, TNS2, TNS3, TPM4, TPTE2, TRAF2, TRIM49C, TRIT1, TRMT10C, TRNAU1AP, TRUB2, TSC2, TSC22D2, TTF1, TUBD1, TWF1, TYMS, UBE2C, UBE2G2, UGP2, UPF3A,
UQCC1, UQCC2, UQCR10, USE1, USP17L12, USP17L5, UXS1, VAC14, VENTX, VPS16, VPS39, VPS72, WARS2, WASHC3, WASHC5, WDR59, WDR89, WRN, WWTR1, XRCC4, XYLT2, YAP1, YPEL1, YWHAZ, ZBTB12,
ZFAND5, ZFP36L1, ZFR, ZNF132, ZNF155, ZNF169, ZNF335, ZNF33B, ZNF383, ZNF511, ZNF629, ZNF638
